Disease: neuronal ceroid lipofuscinosis 6A
Species: Mus musculus
Database: Alliance of Genome Resources disease annotations
Description: A neuronal ceroid lipofuscinosis that is characterized by progressive decline of neurologic function, including visual deterioration in most, cognitive impairment, loss of motor function, and seizures and has material basis in homozygous mutation in the CLN6 gene on chromosome 15q21-q23.
Identifier: DOID:0110729
Synonyms: CLN6; CLN6A; neuronal ceroid lipofuscinosis 6; neuronal ceroid lipofuscinosis 6 variable age of onset
Parent terms: is a autosomal recessive disease; is a neuronal ceroid lipofuscinosis
Evidence codes: IEA electronic annotation; TAS traceable author statement

Associated genes (1):
- Cln6 (ceroid-lipofuscinosis, neuronal 6): implicated, TAS (Cln6<nclf>) PMID:11791207 | implicated via orthology, IEA based on CLN6 (Hsa)
